Organism: Homo sapiens
Source: Enrichr library Human Phenotype Ontology
Set type: genes associated with a phenotype
Resource: http://www.human-phenotype-ontology.org/

Genes (11):
- COL2A1 (collagen type II alpha 1 chain)
- SLC26A2 (solute carrier family 26 member 2)
- SLC39A13 (solute carrier family 39 member 13)
- KIF22 (kinesin family member 22)
- COL9A2 (collagen type IX alpha 2 chain)
- EIF2AK3 (eukaryotic translation initiation factor 2 alpha kinase 3)
- MMP13 (matrix metallopeptidase 13)
- CHST3 (carbohydrate sulfotransferase 3)
- IFT122 (intraflagellar transport 122)
- CANT1 (calcium activated nucleotidase 1)
- CCN6 (cellular communication network factor 6)

Gene list: Flattened epiphyses (HP:0003071)
